Set: phosphoprotein phosphatase activity (GO:0004721)
Species: Caenorhabditis elegans
Database: WormEnrichr library GO Molecular Function 2018
Set type: genes annotated to a Gene Ontology molecular function

Genes (31):
- paa-1 (putative serine/threonine-protein phosphatase PP2A regulatory subunit)
- scpl-1 (CTD small phosphatase-like protein 1)
- cdc-14 (Tyrosine-protein phosphatase cdc-14)
- scpl-4 (Mitochondrial import inner membrane translocase subunit TIM50)
- cdc-25.4 (M-phase inducer phosphatase)
- pph-5 (Serine/threonine specific protein phosphatases domain-containing protein;Serine/threonine-protein phosphatase 5)
- eya-1 (Protein phosphatase eya-1)
- cdc-25.1 (M-phase inducer phosphatase cdc-25.1)
- ogt-1 (UDP-N-acetylglucosamine--peptide N-acetylglucosaminyltransferase;protein O-GlcNAc transferase)
- sur-6 (Serine/threonine-protein phosphatase 2A regulatory subunit sur-6)
- C24F3.2 (protein-tyrosine-phosphatase)
- pgam-5 (Serine/threonine-protein phosphatase Pgam5, mitochondrial)
- ptp-4A2 (TYR_PHOSPHATASE_2 domain-containing protein)
- ptp-3 (Tyrosine-protein phosphatase Lar-like;protein-tyrosine-phosphatase)
- tax-6 (Serine/threonine-protein phosphatase 2B catalytic subunit)
- cdc-25.2 (M-phase inducer phosphatase;M-phase inducer phosphatase cdc-25.2)
- pef-1 (Serine/threonine-protein phosphatase with EF-hands pef-1)
- gsp-2 (Serine/threonine-protein phosphatase PP1-beta)
- ppfr-1 (Serine/threonine-protein phosphatase 4 regulatory subunit 1)
- cnep-1 (CTD nuclear envelope phosphatase 1 homolog)
- soc-2 (Leucine-rich repeat protein soc-2)
- vhp-1 (Tyrosine-protein phosphatase vhp-1;protein-tyrosine-phosphatase)
- lip-1 (Dual specificity protein phosphatase lip-1)
- ptp-8 (TYR_PHOSPHATASE_2 domain-containing protein)
- scpl-3 (CTD small phosphatase-like protein 3;FCP1 homology domain-containing protein)
- cdc-25.3 (M-phase inducer phosphatase cdc-25.3)
- daf-18 (Phosphatidylinositol 3,4,5-trisphosphate 3-phosphatase and dual-specificity protein phosphatase daf-18)
- pph-4.1 (Serine/threonine-protein phosphatase 4 catalytic subunit 1)
- pptr-1 (Serine/threonine-protein phosphatase 2A regulatory subunit pptr-1)
- fem-2 (Protein phosphatase fem-2)
- oga-1 (protein O-GlcNAcase)
